microRNA set: WSCD1
Species: Homo sapiens
Database: miEAA, miRTarBase mature

microRNAs (11):
- hsa-miR-3180-3p
- hsa-miR-8072
- hsa-miR-3180
- hsa-miR-3960
- hsa-miR-1237-5p
- hsa-miR-4697-5p
- hsa-miR-4781-5p
- hsa-miR-4467
- hsa-miR-3196
- hsa-miR-4488
- hsa-miR-6816-5p
